# cellular response to sodium phosphate

Organism: Rattus norvegicus
Source: Gene Ontology annotations
Aspect: biological process
Evidence codes: IEP expression pattern; ISO sequence orthology

Any process that results in a change in state or activity of a cell (in terms of movement, secretion, enzyme production, gene expression, etc.) as a result of a sodium phosphate stimulus.

Genes annotated directly (2):
- Enpp1 (ectonucleotide pyrophosphatase/phosphodiesterase 1): involved in, ISO
- Grp (gastrin releasing peptide): involved in, IEP PMID:32192106

Identifier: GO:1904384
Parent terms: is a cellular response to salt; is a response to sodium phosphate
